Organism: Xenopus laevis
Source: Gene Ontology annotations
Aspect: biological process
Evidence codes: IEA electronic annotation; ISS sequence or structural similarity

Genes annotated directly (1):
- patl1.L (protein associated with topoisomerase II homolog 1 L homeolog): acts upstream of or within, IEA; ISS

Genes annotated directly: acts upstream of or within, IEA (8):
- dcp1a.L
- dcp1a.S
- dcp1b.L
- dcp1b.S
- dcp2.L
- dcp2.S
- dcps.L (decapping enzyme, scavenger L homeolog)
- patl2.L (protein associated with topoisomerase II homolog 2 L homeolog)

GO term: deadenylation-dependent decapping of nuclear-transcribed mRNA
Cleavage of the 5'-cap of a nuclear mRNA triggered by shortening of the poly(A) tail to below a minimum functional length.
Identifier: GO:0000290
Synonyms: deadenylation-dependent decapping of nuclear mRNA; deadenylylation-dependent decapping
Parent terms: is a nuclear-transcribed mRNA catabolic process; is a mRNA methylguanosine-cap decapping; part of nuclear-transcribed mRNA catabolic process, deadenylation-dependent decay
